GO term: aryl-alcohol dehydrogenase (NADP+) activity
Species: Drosophila melanogaster
Database: Gene Ontology annotations
Description: Catalysis of the reaction: an aromatic alcohol + NADP+ = an aromatic aldehyde + NADPH.
Identifier: GO:0047681
Parent terms: is a oxidoreductase activity, acting on the CH-OH group of donors, NAD or NADP as acceptor
Aspect: molecular function
Evidence codes: IEA electronic annotation

Genes annotated directly (1):
- Akr1B (Aldo-keto reductase 1B): enables, IEA
